Organism: Homo sapiens
Source: ChEA3 tissue library, skin
Content: genes co-expressed with the factor in samples of this tissue

Co-expressed genes (300):
DIRAS2, AC110926.4, AL354828.2, ATP1A4, HSCB, CD22, IGHVII-20-3, ADGRD2, IZUMO2, IGHVII-30-43, MRPS17P1, RP11-270M14.1, YWHAQP5, TMEM145, ELOCP33, INGX, LRMDA, RHBG, TMEM105, RBM22P2, CTD-2521M24.4, STMND1, TMEM266, AL353898.1, CTRC,
FTLP6, RP11-346I3.2, SCIMP, DACT3, SMIM31, RP11-586D19.1, RP11-551L14.4, TBC1D30, RP11-515E23.1, RPS6P20, POLN, HAMP, AC090154.1, AC005086.2, AL645728.1, RP13-198D9.4, TERB1, TLCD3B, MTCO1P25, CABP4, SPIB, SLC26A8, AC004824.1, AC004824.2, RP11-347C12.3,
PDZD7, RP11-624J6.2, HMGB1P39, C1orf167, FLJ42102, RP11-566K19.12, NSRP1, RP11-339B9.1, AP006285.1, AP006285.2, C5AR1, LINC03042, RP1-217P22.2, FRRS1L, BNIP3P28, CATSPERG, AL365202.1, BCL2L14, GFI1B, CTB-159G17.3, F2RL3, AC111200.2, PABIR3, CEACAM22P, MAST1,
RP11-2I17.1, PNLIPRP1, RP11-570L14.1, SLC30A2, HMGB1P8, RP5-1198O20.5, RP5-961K14.2, TCF23, C5AR2, AC004953.1, SULT2A1, ABHD1, E2F3P2, AC007347.1, CFAP74, NYAP2, RASGRP3, KCNK3, CYP1A2, ZNF713, CASP16P, NLRP12, RP4-701O16.5, SLC52A1, RP11-809N15.3,
PNLIPP1, ADAM29, ODCP, TSLIG3C, ZIM3, CYP3A43, AC016712.1, NECTIN4-AS1, ZNF556, SWSAP1, FRMPD3, VENTXP4, PDCD6IPP2, WNT9B, RP11-58E21.1, AC009967.3, ARL11, CH17-60O17.11, IGHVII-44-2D, RP11-124D2.7, TMEM213, ASB18, PRR19, RSPH10B2, CCDC200,
MEFV, AL049794.1, NIM1K, PDE4C, NPFFR1, HCAR1, ZNF843, CTB-134H23.3, VSIG1, AC131263.1, DAND5, TRIM73, CLEC3A, CTC-281F24.3, MDS2, AC156455.2, MIOX, RP11-229P13.2, IZUMO1, ZNF157, IL12RB1, AC074019.2, OLA1P2, LILRB1, ZNF620,
SEC14L4, SLAMF6, AL691477.1, LRRD1, SPACA6, SVOP, BCL2L15, EXD1, ATP6V0D2, IYD, CLNK, FBXW10, MRLN, CDH18, GTF2IP11, FAM153CP, CLEC4M, PRAM1, AC005176.2, ST18, MORN3, CFAP97D1, RPL29P25, ZFR2, ZNF674,
AC069542.1, AC093826.1, TPTE2P2, HSPE1P10, WDR97, ACTG1P9, CYP17A1, SRARP, ZNF554, ZNF969P, KCNJ14, RASL10B, CATIP, PSPN, AC019109.1, KCNG4, ZNF396, CTB-159G17.4, TRPM8, SLC28A2, UNGP1, RP11-483G21.3, SYNPO2L, CLEC4C, PTGES3L,
NMNAT1, LRRC36, APOC1P1, SPMIP5, GP2, TMEM236, AC092933.4, ZNF382, PLA2G2C, TBC1D27P, AQP6, AGMAT, SLC5A5, ZNF169, SLC36A3, ZNF835, NAP1L6P, KCTD19, AC012454.4, PRSS40A, ACSL6, ZBTB8B, ZNF283, IL40, ANKRD62,
EPHA10, SPATA31A7, KCNA7, RP11-44D5.1, ACOXL, SLIRP-OT1, RP11-1348G14.1, FAM9C, FCAR, MAP4K1, SLC13A5, CTC-454I21.3, RP11-231P20.6, AARD, FFAR2, RP1L1, AAMDC, KCNE3, GOLGA6L22, DMBX1, STKLD1, SLC25A21, BSND, UBE2Q2P2, TBXA2R,
RP11-333E13.4, RP11-169L17.3, USHBP1, MILR1, IFT22, CEP76, RP11-347J14.4, KCNJ11, CCDC62, RP11-231P20.2, AC008759.1, ZNF383, MYCBPAP, LGSN, KRTAP9-6, SLC11A1, C2orf92, RP11-1016B18.1, AP4S1, FFAR4, TRPM6, RP11-365F18.3, AGXT, TTLL10, HSD11B1L,
ARIH2OS, C8orf34, SIGLEC11, CDH17, HAP1, AKR1D1, RP11-52B19.10, ZNF716, LILRA2, SLC19A3, ZNF785, CRX, DFFB, CCNB3P1, GTF2IRD2, DHODH, SAG, TAF1L, MYT1L, SNTG1, WFDC8, TBX6, ATP5F1EP2, MKRN9P, AC073551.1

Transcription factor: ZNF567 (zinc finger protein 567)
